Set: RISPERIDONE
Species: Homo sapiens
Database: Harmonizome dataset DGIdb Drug Targets 2026
Description: A member of the class of pyridopyrimidines that is 2-methyl-6,7,8,9-tetrahydropyrido[1,2-a]pyrimidin-4-one carrying an additional 2-[4-(6-fluoro-1,2-benzoxazol-3-yl)piperidin-1-yl]ethyl group at position 2. (Chemical Entities of Biological Interest Ontology, CHEBI_8871)
Link: https://dgidb.org/results?searchType=drug&searchTerms=RISPERIDONE
Set type: drug
Association: protein-drug associations by data aggregation and curation
Measurement: association by data aggregation

Genes (64):
AGAP1, TMEFF2, NPAS3, PPA2, MSANTD1, GRID2, LRP1B, TJP1, NFIB, WBP2NL, CCL2, EPM2A, TNFRSF11A, NTS, EIF2AK4, TNIK, SH2B1, RABEP1, SLC1A1, CYP3A43, PSMD14, GRM3, GHRL, UGT1A6, UGT1A5,
UGT1A8, UGT1A3, UGT1A7, UGT1A10, GRM7, LEP, UGT1A9, NTF3, FASN, CYP2E1, CYP1B1, CYP1A1, UGT1A1, TYMS, DRD2, TNF, RGS4, ABCG2, GRIN2B, HTR1F, HTR1E, HTR2A, HTR6, HTR2C, HTT,
HTR7, ADRB2, HTR1D, ADRA1B, ADRA1D, HTR1B, DRD3, ADRA2A, ADRA1A, HTR1A, HRH1, CYP2D6, KCNH2, CYP3A4
